presynaptic endosome membrane
Gallus gallus, Gene Ontology annotations

The lipid bilayer surrounding a presynaptic endosome.

Identifier: GO:0098954
Parent terms: is a endosome membrane; part of presynaptic endosome
Aspect: cellular component
Evidence codes: IBA biological aspect of ancestor

Genes annotated directly (1):
- VAMP4 (vesicle associated membrane protein 4): is active in, IBA
